Organism: Homo sapiens
Source: Human Phenotype Ontology gene annotations

Genes with this phenotype in their diseases (3):
- ACAT1 (acetyl-CoA acetyltransferase 1): Beta-ketothiolase deficiency (ORPHA:134, occasional)
- ADORA2A (adenosine A2a receptor): Acute encephalopathy with biphasic seizures and late reduced diffusion (ORPHA:363549, frequent)
- ALDH3A2 (aldehyde dehydrogenase 3 family member A2): Sjögren-Larsson syndrome (ORPHA:816, occasional)

Further genes annotated to more specific terms (76):
FBXL4, MT-TW, ISCA2, ISCA1, HSD17B10, MECR, MT-ND6, FDFT1, SLC25A12, IARS2, PSAP, SLC39A8, GFM2, LYRM7, SLC6A8, SDHB, TBCK, MPV17, MT-CO2, MT-TS2, COX16, FBXO28, NAXE, MT-ND4, POLR3A,
LYRM4, MT-ND5, SDHAF1, FOCAD, ASPNAT, GAMT, MTRFR, ASPA, MT-TL1, CYP27A1, KARS1, TEFM, HTRA2, MT-ND1, MRPL39, ECHS1, MT-CO1, NDUFB7, CACNA1G, POLRMT, SLC35A2, ATAD3A, NFU1, GATM, SDHD,
VARS2, MT-TH, MT-TS1, MT-CO3, GRM7, HPDL, GALC, LIPT2, SUCLG1, NDUFAF6, RPIA, FASTKD5, COG8, FARS2, GCSH, IBA57, COQ4, MRPS34, SQOR, NGLY1, COX11, MT-TF, DNM1L, PPP2R5C, MT-TQ,
SV2A

Phenotype: Abnormal metabolic brain imaging by MRS
An anomaly of metabolism in the brain identified by magnetic resonance spectroscopy (MRS).
Identifier: HP:0012705
Parent terms: is a Brain imaging abnormality
Child terms with annotated genes: Abnormal brain lactate level by MRS (53); Abnormal brain choline level by MRS (9); Abnormal brain creatine level by MRS (3); Abnormal brain N-acetyl aspartate level by MRS (23); High myoinositol in brain by MRS (2); Reduced brain glutamate level by MRS (2); Abnormal brain glutamine level by MRS (1); Elevated brain glycine level by MRS (2); Elevated brain polyol compounds by MRS (1); Elevated methylhex-dienedioic level by MRS (1); Elevated brain guanidinoacetate level by MRS (1)
